SHOX (SHOX homeobox)
Homo sapiens, ChEA3 tissue library, fibroblast

Content: genes co-expressed with the factor in samples of this tissue

Co-expressed genes (300):
HNRNPA1P54, DNASE1, PPARA, ARID3A, GDPGP1, ZNF333, ZNF26, RP4-569D19.5, TRIM41, MIA2, KCNJ3, LLNLF-187D8.1, PPM1N, HMGN1P14, RP5-994D16.11, SPATA4, SULT1A1, LRRC37A, BCDIN3D, TRIM72, DPP6, FAM184B, CNKSR2, RP11-93O17.2, TIMM50,
FGF8, RAB12, EYA1, FGF12, RP11-113I24.1, PGBD4, PLD5, PDE11A, C16orf54, FBXL17, CNR2, BTBD7P1, EFR3B, SLITRK4, RBM22P2, KIAA1210, DCUN1D3, ZNF268, CD47, U2AF1L4, PCDHB1, HIF3A, SCUBE1, MARVELD3, NEUROD1,
PLEKHA3, ZNF397, STRIP2, PCDH17, GPR85, SLC2A4, SPATA17, ZNF652, PTGIR, CADPS, CACNA1A, TOX4, ZSWIM1, KLHL30, UBTFL9, MTHFD2P1, PRCP, TPH1, SYT14, MAFF, TIPE1, RSRC1, ZNF578, CD226, LIPH,
LTB4R, LANCL3, CFAP157, GPR35, USF1, PIGX, ARHGEF26, RP11-43P5.1, SLITRK5, ERCC4, GPLD1, BTBD9, PDGFA, GRM3, PLCE1, ZDHHC15, ADH6, SDC3, MYOG, SUZ12P1, RP11-451G4.2, C10orf67, AMER3, CELF4, GRIN2A,
CCR4, TNFRSF13C, DAW1, RAB11FIP1, ZNF70, PPIL6, KCNJ15, TNFRSF25, PCDH9, SHROOM1, XKR4, HAUS5, PRRG3, ELAVL3, RP11-334E6.2, RPSAP48, MMACHC, RHD, RP11-38O23.4, ZNF280B, RP11-473P24.2, ERBB3, SPINT2, FGF18, STK31,
DAAM1, KCNMB1, PRRT2, VAMP2, TIAL1, RPGRIP1, MOGAT3, MON1B, PCNX2, EMX2, ZNF527, FADS3, CACNA1D, PAK3, RNASEH2B, SLC26A4, CCDC180, LRRC4C, SLC3A1, PCDHGA10, MACC1, TRPM4, COL19A1, ZNF100, PER2,
AC000367.1, ANKRD13D, ZBTB20, EMP2, SCYL3, WNT3, ADNP, ANK3, SLC25A48, RSKR, RP11-354K4.1, HSPA1B, RP11-44M6.3, MDGA2, FMR1, GJD2, GPATCH2, IL5RA, PIAS2, AC091493.1, CAMK2B, SRCIN1, MPZL3, ZNF414, RPS3AP46,
FAM110B, ITGAX, ANKS1B, ZNF320, RP11-503N18.5, METTL16, HEPACAM, CD3G, H2BC26, KXD1, MRPS23, CHST5, PAX5, SLC29A4, BTN3A2, ZNF546, SLC60A2P1, DNMT3A, ZC2HC1C, RAD52, MS4A2, RRN3P3, NOG, AC073055.2, RNF122,
TTC39C, PARD6B, ZNF66, GPM6A, RAD51C, CCNC, CACNA1E, NTNG1, FFAR2, STAG2, RIPOR2, HNRNPA1P40, KLLN, SFI1, RBFOX3, COMMD4, LMO3, RGS9, NMD3, ZNF891, CDKL1, MIX23, SIX3, DENND4A, SERAC1,
HTATSF1P1, ZNG1E, NOX4, RUNX3, AHDC1, PDZD7, ACSF3, ALG14, GABBR2, LYPD4, EFCAB11, HLA-DQA1, GPALPP1, DR1, TRIM38, BPNT1, RAB2B, BAP1, HDHD3, TNRC6B, STARD9, SRSF4, TTC7B, FBXO48, RIC3,
ZNF570, METTL2A, RP11-111M22.2, AC083899.1, PTAFR, ZNF506, CARD8, KLHL33, RP11-154D6.2, NIFKP4, MS4A10, CADM2, HOMER2, CSMD1, FILIP1, SENP2, AL513523.1, AL513523.2, CTD-2369P2.10, PAX1, WIPF3, GCM1, NKX3-1, KAT8, THRB,
KBTBD7, CRPPA, LRP2, CELF5, MIR1915HG, CEP152, SP110, DCLRE1C, CEP41, AP1M1, RBM23, CYCSP35, HOOK2, FAM234B, BMPR1B, ZNF200, CACNG2, CT55, CEBPZOS, TNFSF13B, RP1-34L19.1, SAMD12, ICA1L, SRGAP2B, RPS6KA6
